Organism: Mus musculus
Source: Enrichr library MGI Mammalian Phenotype Level 4 2024
Set type: genes associated with a phenotype
Resource: http://www.informatics.jax.org/

Genes (17):
- Cacna1a (calcium channel, voltage-dependent, P/Q type, alpha 1A subunit)
- Camk4 (calcium/calmodulin-dependent protein kinase IV)
- Cltb (clathrin light chain B)
- Dgkg (diacylglycerol kinase, gamma)
- Eif4ebp2 (eukaryotic translation initiation factor 4E binding protein 2)
- Gabrb3 (GABRB3, gamma-aminobutyric acid type A receptor subunit beta 3)
- Gpr88 (G-protein coupled receptor 88)
- Gsg1l (GSG1-like)
- Lrrc4b (leucine rich repeat containing 4B)
- Nlgn3 (neuroligin 3)
- Pclo (piccolo (presynaptic cytomatrix protein))
- S1pr2 (sphingosine-1-phosphate receptor 2)
- Scamp5 (secretory carrier membrane protein 5)
- Slc17a6 (solute carrier family 17 (sodium-dependent inorganic phosphate cotransporter), member 6)
- Sptbn2 (spectrin beta, non-erythrocytic 2)
- Srr (serine racemase)
- Syn3 (synapsin III)

Set: Increased Excitatory Postsynaptic Current Amplitude MP:0011269
